torin 1
Homo sapiens, Probes & Drugs

Targets (15):
- MAPKAP1 (MAPK associated protein 1): biochemical pActivity 8.7; cellular pActivity 8.35
- PIK3C3 (phosphatidylinositol 3-kinase catalytic subunit type 3): biochemical pActivity 6.27
- PI4KB (phosphatidylinositol 4-kinase beta): biochemical pActivity 5.17
- RICTOR (RPTOR independent companion of MTOR complex 2): biochemical pActivity 8.7; cellular pActivity 8.35
- PIK3CD (phosphatidylinositol-4,5-bisphosphate 3-kinase catalytic subunit delta): biochemical pActivity 6.25
- CDC42BPA (CDC42 binding protein kinase alpha): biochemical pActivity 5.0
- PIK3CG (phosphatidylinositol-4,5-bisphosphate 3-kinase catalytic subunit gamma): biochemical pActivity 6.77
- MTOR (mechanistic target of rapamycin kinase): inhibitor; biochemical pActivity 9.54; cellular pActivity 8.7
- PIK3C2B (phosphatidylinositol-4-phosphate 3-kinase catalytic subunit type 2 beta): biochemical pActivity 6.26
- PRKDC (protein kinase, DNA-activated, catalytic subunit): biochemical pActivity 8.2
- PIK3R1 (phosphoinositide-3-kinase regulatory subunit 1): biochemical pActivity 6.6
- PIK3C2A (phosphatidylinositol-4-phosphate 3-kinase catalytic subunit type 2 alpha): biochemical pActivity 6.75
- MLST8 (MTOR associated protein MLST8): biochemical pActivity 8.7; cellular pActivity 8.35
- PIK3CA (phosphatidylinositol-4,5-bisphosphate 3-kinase catalytic subunit alpha): biochemical pActivity 7.64; cellular pActivity 5.75
- RPTOR (regulatory associated protein of MTOR complex 1): biochemical pActivity 9.54; cellular pActivity 8.7
